microRNA set: CRAT
Species: Homo sapiens
Database: miEAA, miRTarBase mature

microRNAs (1):
hsa-miR-155-5p
